Phenotype: abnormal response to mitotic cell cycle checkpoint signaling
Species: Schizosaccharomyces pombe
Database: PomBase single-locus phenotype annotations
Description: A cellular process phenotype in which a mitotic cell cycle arrest that normally occurs in response to mitotic cell cycle checkpoint signaling is abnormal (does not occur, or occurs abnormally). Abnormal arrest may result from a problem with detection of conditions that normally trigger a checkpoint, transduction of the checkpoint signal, or the response to the checkpoint signal.
Identifier: FYPO:0002517
Parent terms: is a abnormal cell cycle; is a cellular response phenotype during vegetative growth; is a abnormal cellular process during vegetative growth
Child terms with annotated genes: abolished response to mitotic cell cycle checkpoint signaling (4); abnormal response to mitotic cell cycle spindle assembly checkpoint signaling (5)

Genes whose perturbation gives this phenotype (1):
- hus1 (checkpoint clamp complex protein Hus1): hus1delta (deletion, cell growth assay) PMID:9524127

Further genes annotated to more specific terms (9):
alp4, alp6, alp7, cdc18, dma1, rad26, rad3, rae1, sid4
